Organism: Rattus norvegicus
Source: Alliance of Genome Resources disease annotations
Evidence codes: IEA electronic annotation

Associated genes (1):
- Tgfb3 (transforming growth factor, beta 3): implicated via orthology, IEA based on TGFB3 (Hsa)

Disease: Loeys-Dietz syndrome 5
A Loeys-Dietz syndrome that has material basis in heterozygous mutation in the TGFB3 gene on chromosome 14q24.
Identifier: DOID:0070236
Synonyms: LDS5; Reinhoff syndrome; Rienhoff syndrome; RNHF
Parent terms: is a Loeys-Dietz syndrome
